Organism: Homo sapiens
Source: Harmonizome dataset GeneRIF Biological Term Annotations
Set type: biological term
Association: gene-biological term associations from literature-supported statements describing functions of genes
Measurement: association by literature curation

Genes (7):
- ACKR1 (atypical chemokine receptor 1 (Duffy blood group))
- BMP2 (bone morphogenetic protein 2)
- CYP19A1 (cytochrome P450 family 19 subfamily A member 1)
- ITIH4 (inter-alpha-trypsin inhibitor heavy chain 4)
- PTPN11 (protein tyrosine phosphatase non-receptor type 11)
- RP1 (RP1 axonemal microtubule associated)
- SYNCRIP (synaptotagmin binding cytoplasmic RNA interacting protein)

Gene set: metabolisms
